GO term: thymocyte migration
Species: Mus musculus
Database: Gene Ontology annotations
Description: The movement of a thymocyte through distinct intrathymic niches (e.g. medulla, cortex), where it receives a unique set of developmental cues required for T-cell development.
Identifier: GO:0072679
Synonyms: thymic lymphocyte migration
Parent terms: is a T cell migration
Aspect: biological process
Evidence codes: IBA biological aspect of ancestor; IDA direct assay

Genes annotated directly (2):
- Ccr6 (C-C motif chemokine receptor 6): involved in, IDA PMID:24638065; IBA
- Ccl20 (C-C motif chemokine ligand 20): involved in, IDA PMID:24638065
